GO term: acireductone dioxygenase [iron(II)-requiring] activity
Species: Nakaseomyces glabratus CBS 138
Database: Gene Ontology annotations
Description: Catalysis of the reaction: 1,2-dihydroxy-5-(methylthio)pent-1-en-3-one + O2 = 4-methylthio-2-oxobutanoate + formate + H+.
Identifier: GO:0010309
Synonyms: 1,2-dihydroxy-3-keto-5-methylthiopentene dioxygenase activity; acireductone dioxygenase (Fe2+-requiring) activity
Parent terms: is a oxidoreductase activity, acting on single donors with incorporation of molecular oxygen, incorporation of two atoms of oxygen
Aspect: molecular function
Evidence codes: IEA electronic annotation

Genes annotated directly (1):
- ADI1 (acireductone dioxygenase (Ni2+-requiring)): enables, IEA
